Organism: Homo sapiens
Source: ChEA3 tissue library, brain
Content: genes co-expressed with the factor in samples of this tissue

Co-expressed genes (300):
CTD-2576D5.3, CNOT7, EXPH5, CTD-2343P13.1, AC126544.4, SPANXN2, TMLHE, SSR1, SLC35F2, RP11-583F24.4, CH17-118O6.4, RP3-508D13.1, CPSF3, TBATA, SCUBE3, SET, LCLAT1, SLC25A47, PTBP2, OR9N1P, LRRC39, MIER1, CBX5, CNBP, GAPDHP75,
MTCO1P8, TFAP2C, MIS12, SAR1A, RP11-219H23.2, AK4P2, ANP32E, LSM12, ENTR1P1, MMS22L, BCAT1, RP13-228J13.5, RP11-572P18.1, THRAP3, EXOSC8, COX7A2P1, NR6A1, SINHCAF, HSP90AB1, LTA4H, EIF4EP2, PAN3, CASKP1, EIF4E, TMEM209,
PPP1CB, BTF3L4, SKIDA1, HMSD, RP4-592A1.4, RP11-438J1.1, OR4E2, EIF2S3, GU182353.1, H2AZP5, ARID2, WRN, RP11-115A15.4, CRIP1P4, NDUFAB1P1, ANKRD10, MTCO1P7, RAD51AP1, ECT2L, CDH6, PRR5L, CACUL1, HSPD1, PGAM1P13, CASP2,
ARF6, ASB13, HMGA2, OR2V2, ZFP42, BAG4, OR2AE1, TRA2A, DCP2, FAM111A, GSTP1, TLK1, TBL1XR1, EFCAB3, CKS2, CCNC, ORC1, HELLS, RSBN1, PSMA4, TTK, FANCL, CSNK1A1, OR11K1P, KIF23,
ZNF718, INSL6, CNN2P1, RP11-475E11.2, PPP6R3, CNOT9, LYPD2, DRD5P1, PSMA2, SNTN, TGFBR1, NCAPG, NUP160, CTB-167G5.3, LIX1, MCM3, TRIM59, LDHB, SBNO1, G3BP1, LIPG, CENPK, TADA1, ADPRS, XRRA1,
OCLN, KNSTRN, RUNX1, SALL4, OGA, MAK16, AURKB, RDH16, FIGN, PAFAH1B2, MTF2, TMEM33, PDCD4, NDC80, OR10AE1P, RBM11P1, LYL1, SNIP1, AP003068.18, MAPK1IP1L, IAH1, EFNA5, THUMPD1, SIAH1P1, STAG3L1,
CAPZA1, BLK, MDM4, BARD1, AC013262.1, C18orf54, SPMAP2, FANCD2, CCNG1, TACR3, CR2, MTCYBP15, VRK1, RP11-1236K1.8, ARL17B, CUBN, RPL7, RP11-478C6.5, PRPF40A, TAF1B, LINC02898, REST, TRIM51DP, KRT76, RP3-521E19.3,
MFAP2, IGDCC4, SPATA31C1, AKAP13, EYA3, UGT2A1, ATP5MC2, STRN3, SIRPB1, TRIM45, RP11-1195F20.7, ZNF286A, C5, SRSF10, CSTF1, ZNF350, MTND6P32, REDIC1, CCDC150, EML4, CEACAM1, ITGB3BP, LBR, LARP4B, ORC3,
THOC2, EIF3KP2, RIMKLBP2, CYP4F60P, TMEM41B, ADNP, BIRC5, MCM8, SDHAP2, BRIP1, RP1-196A12.1, PTPN2P1, RP4-635E18.9, FAM117B, WNK3, BNIP3P17, SRSF6, METTL3, RO60, NUP43, RABEPKP1, RP1-76C18.1, AGMO, CCNB2, TAF9B,
TAS2R46, POGZ, RANBP17, PRIM1, PLK1, TBCCD1, MTPAP, DEPDC1, LAP3P2, CKAP5, NUSAP1, RBISP1, NEDD1, PAICS, CRLF3, AL031664.1, RP11-456N14.6, KIF18A, ENO1, CCNB1, BUB1, RP6-24A23.6, ZMYM4, PFDN1, ZNF827,
PRTG, PARPBP, XRCC5, CENPN, PARD6B, EIF4HP2, RP11-18B3.3, CDY3P, DDIAS, RBMX, NUP107, BRCA2, COLEC11, AEBP2, AGAP9, SHISA2, CDK1, WTAP, ZNF286B, MOSPD2, TSPAN6, TOP2A, EIF3E, SPDYE22P, SKIL,
HMGN2, LDHAL6CP, TAF8, NONO, C6orf62, RP11-288K12.1, LXN, CDON, DHTKD1, SUPT16H, CMA1, H2BW2, BUB1B, FBXO36, HJURP, PLIN2, AC005307.3, RAD54B, OTX2, RP11-548B3.3, RP1-101K10.4, SLX4IP, PGGT1B, RP11-477E3.2, PNPLA5

Transcription factor: ZNF732 (zinc finger protein 732)
